Set: MP:0008973 decreased erythroid progenitor cell number
Species: Mus musculus
Database: Enrichr library MGI Mammalian Phenotype 2017
Set type: genes associated with a phenotype

Genes (43):
- Rcor1 (REST corepressor 1)
- THUMPD3-AS1
- Dcc (DCC netrin 1 receptor)
- Runx1 (runt related transcription factor 1)
- Cd34 (CD34 antigen)
- Nmnat3 (nicotinamide nucleotide adenylyltransferase 3)
- Trp53 (transformation related protein 53)
- Il13ra2 (interleukin 13 receptor, alpha 2)
- Rapgef2 (Rap guanine nucleotide exchange factor (GEF) 2)
- Kat6a (K(lysine) acetyltransferase 6A)
- Ifnb1 (interferon beta 1, fibroblast)
- Ufl1 (UFM1 specific ligase 1)
- Senp1 (SUMO1/sentrin specific peptidase 1)
- Tmod3 (tropomodulin 3)
- Il6st (interleukin 6 signal transducer)
- Lif (leukemia inhibitory factor)
- Pknox1 (Pbx/knotted 1 homeobox)
- Ercc1 (excision repair cross-complementing rodent repair deficiency, complementation group 1)
- Zfpm1 (zinc finger protein, multitype 1)
- Sp1 (trans-acting transcription factor 1)
- Lhx2 (LIM homeobox protein 2)
- Gata2 (GATA binding protein 2)
- Chd2 (chromodomain helicase DNA binding protein 2)
- Irf2bp2 (interferon regulatory factor 2 binding protein 2)
- Ikzf1 (IKAROS family zinc finger 1)
- Brd1 (bromodomain containing 1)
- Cbfa2t3 (CBFA2/RUNX1 translocation partner 3)
- Picalm (phosphatidylinositol binding clathrin assembly protein)
- Lig1 (ligase I, DNA, ATP-dependent)
- Dkc1 (dyskeratosis congenita 1, dyskerin)
- Nr3c1 (nuclear receptor subfamily 3, group C, member 1)
- Slc20a1 (solute carrier family 20, member 1)
- Asxl1 (ASXL transcriptional regulator 1)
- Ifng (interferon gamma)
- Eif2ak2 (eukaryotic translation initiation factor 2-alpha kinase 2)
- Fzr1 (fizzy and cell division cycle 20 related 1)
- Myb (Myb proto-oncogene, transcription factor)
- Arid3a (AT-rich interaction domain 3A)
- Myc (Myc proto-oncogene, bHLH transcription factor)
- Gata1 (GATA binding protein 1)
- Ncoa6 (nuclear receptor coactivator 6)
- Dyrk3 (dual-specificity tyrosine phosphorylation regulated kinase 3)
- Ptpn2 (protein tyrosine phosphatase, non-receptor type 2)
